Organism: Homo sapiens
Source: RegNetwork

Targets (1):
- ITGB1 (integrin subunit beta 1)

Regulator: HOXD1 (homeobox D1)
